# Tcf21 (transcription factor 21)

Organism: Mus musculus
Source: TFLink, small-scale evidence

Targets (6):
- Akr1b8 (aldo-keto reductase family 1, member B8): inferred by curator [TRRUST]; PMID 15919722, 29087512
- Ar (androgen receptor): inferred by curator [TRRUST]; PMID 15919722, 29087512
- Cdkn1a (cyclin dependent kinase inhibitor 1A): inferred by curator [TRRUST]; PMID 12493738, 29087512
- Nr5a1 (nuclear receptor subfamily 5, group A, member 1): inferred by curator [TRRUST]; PMID 23313103, 11287187, 29087512
- Rhox5 (reproductive homeobox 5): inferred by curator [TRRUST]; PMID 15919722, 29087512
- Sf1 (splicing factor 1): inferred by curator [TRRUST]; PMID 23313103, 29087512
